Phenotype: abnormal jump response
Species: Drosophila melanogaster
Database: FlyBase phenotype annotations (phenotypic class, or the anatomical structure affected)
Description: Phenotype that is any abnormality or in or absence of a jump response (GO:0007630). The jump response in Drosophila is a reflex escape response that can be triggered by a number of signals including odor and light. Standard assays are commonly used to test odor and light induced jump response.
Identifier: FBcv:0000720
Synonyms: jump response defective
Parent terms: is a abnormal jumping; is a abnormal adult locomotory behavior
Child terms with annotated genes: decreased rate of jump response (1)
Aspect: phenotypic class

Genes whose perturbation gives this phenotype (8):
- FoxP (Forkhead box P): FoxP<del> PMID:30753188
- sxc (super sex combs): sxc<H537A> (light conditional, recessive) PMID:35500025
- Syn (Synapsin): Syn<97> PMID:15255973
- TBPH (TAR DNA-binding protein-43 homolog): TBPH<DD96> (adult stage) PMID:23307927
- TpnC4 (Troponin C isoform 4): TpnC4<F2-3> PMID:28077621
- TpnC41C (Troponin C at 41C): TpnC41C<δ2> PMID:28077621
- trsn (translin): trsn<EY06981> (recessive) PMID:17275950
- wupA (wings up A): wupA<fliH> (cold sensitive) PMID:25747460

Further genes annotated to more specific terms (1):
Pink1
